altered folate cycle metabolic pathway
Rattus norvegicus, Rat Genome Database Pathway Ontology annotations

Identifier: PW:0001208
Parent terms: is a altered folate metabolic pathway; is a folate cycle metabolic pathway
Evidence codes: ISO sequence orthology

Genes annotated directly (8):
- Aldh1l1 (aldehyde dehydrogenase 1 family, member L1): ISO PMID:22353665
- Dhfr (dihydrofolate reductase): ISO PMID:22108709
- Folr1 (folate receptor alpha): ISO PMID:22108709
- Mthfd1 (methylenetetrahydrofolate dehydrogenase, cyclohydrolase and formyltetrahydrofolate synthetase 1): ISO PMID:22108709
- Mthfr (methylenetetrahydrofolate reductase): ISO PMID:22108709
- Mtr (5-methyltetrahydrofolate-homocysteine methyltransferase): ISO PMID:22108709
- Mtrr (5-methyltetrahydrofolate-homocysteine methyltransferase reductase): ISO PMID:22108709
- Slc46a1 (solute carrier family 46 member 1): ISO PMID:22108709
